Streptococcus pyogenes str. Manfredo: curated Gene Ontology annotations
Source: UniProt-GOA
Evidence codes: EXP inferred from experiment; IDA direct assay; ISS sequence or structural similarity

NAD+ binding (molecular function, GO:0070403)
- SpyM50869 (Protein ADP-ribosyltransferase): enables, IDA PMID:26166706

NAD+-protein mono-ADP-ribosyltransferase activity (molecular function, GO:1990404)
- SpyM50869: enables, IDA PMID:26166706

NAD+-protein-aspartate ADP-ribosyltransferase activity (molecular function, GO:0140806)
- SpyM50869: enables, EXP PMID:26166706

glycerol kinase activity (molecular function, GO:0004370)
- glpK (Glycerol kinase): enables, ISS

hydrolase activity, hydrolyzing O-glycosyl compounds (molecular function, GO:0004553)
- SpyM50868 (Protein-ADP-ribose hydrolase): enables, IDA PMID:26166706

lipoate-protein ligase activity (molecular function, GO:0016979)
- lplA (Lipoate--protein ligase): enables, IDA PMID:26166706

poly(ADP-ribose) glycohydrolase activity (molecular function, GO:0004649)
- SpyM50868: enables, IDA PMID:33769608

zinc ion binding (molecular function, GO:0008270)
- SpyM50868: enables, IDA PMID:39270823
- SpyM50869: enables, IDA PMID:26166706

glycerol metabolic process (biological process, GO:0006071)
- glpK: involved in, ISS

protein de-ADP-ribosylation (biological process, GO:0051725)
- SpyM50868: involved in, IDA PMID:26166706

protein lipoylation (biological process, GO:0009249)
- lplA: involved in, IDA PMID:26166706
